# immunodeficiency 125

Organism: Homo sapiens
Source: Rat Genome Database disease ontology annotations
Evidence codes: IAGP association of genotype and phenotype

A B cell deficiency that is characterized by recurrent diarrhea and failure to thrive beginning in infancy followed by recurrent bacterial, viral, and fungal infections and that has material basis in homozygous mutation in the FLT3LG gene on chromosome 19q13.

Genes annotated directly (1):
- FLT3LG (fms related receptor tyrosine kinase 3 ligand): IAGP from ClinVar; IAGP from OMIM

Identifier: DOID:0061091
Synonyms: IMD125
Parent terms: is a autosomal recessive disease; is a B cell deficiency
